cyclic-GMP-AMP transmembrane transporter activity
Mus musculus, Gene Ontology annotations

Enables the transfer of cyclic-GMP-AMP from one side of a membrane to the other.

Identifier: GO:0140360
Parent terms: is a adenine nucleotide transmembrane transporter activity; is a guanine nucleotide transmembrane transporter activity; is a purine ribonucleotide transmembrane transporter activity
Aspect: molecular function
Evidence codes: IDA direct assay; IEA electronic annotation; ISO sequence orthology; ISS sequence or structural similarity

Genes annotated directly (3):
- Lrrc8a (leucine rich repeat containing 8A VRAC subunit A): enables, IDA PMID:32277911; IEA; ISO
- Slc46a2 (solute carrier family 46, member 2): enables, ISS; IEA; ISO
- Slc19a1 (solute carrier family 19 (folate transporter), member 1): enables, ISO

Shown not to apply (1):
- Slc19a1 : enables, IDA PMID:31511694
